# GBX1 (gastrulation brain homeobox 1)

Organism: Homo sapiens
Source: ChEA3, ARCHS4 co-expression library
Content: the 300 genes whose expression follows the factor's most closely across public RNA-seq samples

Co-expressed genes (300):
KRTAP5-9 SNRPCP19 ASB10 SNRPD2P1 KLHL38 FBP2 MYLK2 TMOD4 SYPL2 PYGM MYBPC2 ADSS1 COX6A2 FHL3 TRIM54 PERM1 CACNA1S SCN4A MYOZ1 PGAM2 SMTNL1 RPL3L ANKRD23 SMTNL2 STAC3
DHRS7C CASQ1 CLCN1 MYADML2 TCAP POGLUT2P1 DUX4L10 DUX4L15 DUX4L11 DUX4L14 TNNI2 MYOT ENO3 FITM1 CKM SMCO1 SEMA6C TNNT3 DUSP13B ATP2A1 ATP8B5P SGCA ACTA1 MYH2 AMPD1
DUSP29 CACNG1 ACTN3 LHX8 LRRC14B UCP3 SLN RYR1 TNNT1 TNNC2 TMEM38A MYOZ3 HJV SRL JPH2 DUX4L13 LRRC30 CKMT2 SPEG KCNJ12 APOBEC2 ASB2 OBSCN RBM22P7 TXLNB
OR52E3P NRAP PRKAG3 LDB3 MB MYF6 VGLL2 LMOD2 JPH1 MYBPC1 COQ8A MYPN NT5C1A LRRC39 TNNC1 MYH1 LBX1 PLPP7 PPP1R3A KBTBD13 SMPX ACTN2 MYL1 MYOM3 SH3BGR
PFKFB1 MYL11 CORO6 RBM24 CALML6 MYOM1 LRRC20 MYOM2 MUSTN1 FXYD1 MYO18B RTN2 KLHL40 PFKM TMEM52 FBXO40 PDLIM3 MSS51 SMYD1 UNC45B PPP1R3C MYH7 KLHL41 ASB12 PACSIN3
MACROD1 STYXL2 ANKRD2 TCEA3 PEBP4 KLHL31 DUX4L21 COX7A1 ABRA LRRC2 SHISA4 DUX4L20 DUX4L22 DUX4L23 DUX4L24 CMYA5 CACNB1 MYL3 MTCO3P18 SYNPO2L IGHV3-76 MTOR CSRP3 RPS19P6 SGCG
TRDN FHL1 MTCO2P6 USP13 ADPRHL1 ALPK3 SRPK3 ART1 TACC2 PGM1 RGS17P1 DUX4L12 RPL7P19 OR6Y1 TRIM63 OR2S2 DUSP26 TPM2 IDI2 PTP4A3 CLIC5 CAPN3 DYRK1B SLC25A4 PKIA
MYL2 OR4K13 SYNPO AGL FLYWCH1P1 CAV3 HSPB6 PPIP5K1 TNNI1 NEB NMRK2 RPL7P3 PHKA1 XIRP2 IZUMO1R S100A1 DCAF6 ZFAND6P1 GYS1 SNTA1 GRIP2 MIPEPP1 SVIL PAICSP3 MAPK12
ASB15 CLTCL1 KBTBD12 SCN1B GAMT YBX3 ART3 CACNG6 HRC HHATL TENT4A ABLIM2 OR2AJ1 DUX4L19 PHKG1 DDIT4L OR2B11 RAD23A NF1P5 KLHL34 HSPB7 PLCD4 DES CAND2 FYCO1
PDE4DIP SMC1B RASA4 ZFPM2 UTY BIN1 FAM90A9 TTN KLHL30 AK1 NOS1 CABP2 MYO18A SYNPO2 CSPG4P13 RNY4P13 CFL2 YIPF7 MYH7B MAMSTR CCNB1IP1P2 KIF1C IP6K3 REXO1L2P PPP1R27
CA3 BAG3 MLIP MFN2 PPP1R1A PPP2R3A SFMBT2 ASB5 TPRXL ACHE INCA1 KCNJ11 GPD1L MTND1P1 USP2 BMP15 PABIR3 FABP3 EEF1A2 RUNDC3B TUBB8B NLRP4 SIX1 MAST2 RASA4B
LHX6 PADI6 SLC25A12 GPR42 USP6 GOT2 TBX1 NLRP13 MCIDAS FNDC5 HSPB8 PRKAA2 TAS2R60 AMOT HMCN2 NLRP9 LCN1 ZBTB47 SYNM DEPTOR ADAD1 CHCHD10 NIPSNAP2 ZP2 ACCSL
